GO term: 2-oxoglutaramate amidase activity
Species: Macaca mulatta
Database: Gene Ontology annotations
Description: Catalysis of the reaction: 2-oxoglutaramate + H2O = 2-oxoglutarate + NH3.
Identifier: GO:0106008
Parent terms: is a omega-amidase activity
Aspect: molecular function
Evidence codes: IEA electronic annotation

Genes annotated directly (1):
- NIT2 (nitrilase family member 2): enables, IEA
